Organism: Caenorhabditis elegans
Source: Gene Ontology annotations
Aspect: biological process
Evidence codes: IBA biological aspect of ancestor

Genes annotated directly (1):
- nrps-1 (Fatty acid synthase): involved in, IBA

Further genes annotated to more specific terms (10):
fdps-1 acox-1.3 acox-1.4 acox-1.5 cat-4 pah-1 dhs-28 acox-1.1 daf-22 coq-1

GO term: secondary metabolite biosynthetic process
The chemical reactions and pathways resulting in the formation of secondary metabolites, the compounds that are not necessarily required for growth and maintenance of cells, and are often unique to a taxon.
Identifier: GO:0044550
Synonyms: secondary metabolite biosynthesis
Parent terms: is a biosynthetic process; is a secondary metabolic process
Child terms with annotated genes: melanin biosynthetic process (2); pheromone biosynthetic process (8)
